Set: G0 and Early G1
Species: Homo sapiens
Database: Harmonizome dataset Reactome Pathways 2014
Link: http://www.reactome.org/PathwayBrowser/#/R-HSA-1538133
Set type: pathway

Genes (25):
- TFDP2 (transcription factor Dp-2)
- CDC25A (cell division cycle 25A)
- CCNE2 (cyclin E2)
- RBBP4 (RB binding protein 4, chromatin remodeling factor)
- CDK2 (cyclin dependent kinase 2)
- MYBL2 (MYB proto-oncogene like 2)
- TOP2A (DNA topoisomerase II alpha)
- CCNA2 (cyclin A2)
- RBL1 (RB transcriptional corepressor like 1)
- CCNE1 (cyclin E1)
- HDAC1 (histone deacetylase 1)
- LIN37 (lin-37 DREAM MuvB core complex component)
- CDC6 (cell division cycle 6)
- CDK1 (cyclin dependent kinase 1)
- LIN52 (lin-52 DREAM MuvB core complex component)
- E2F4 (E2F transcription factor 4)
- PCNA (proliferating cell nuclear antigen)
- CCNA1 (cyclin A1)
- RBL2 (RB transcriptional corepressor like 2)
- E2F1 (E2F transcription factor 1)
- TFDP1 (transcription factor Dp-1)
- LIN54 (lin-54 DREAM MuvB core complex component)
- E2F5 (E2F transcription factor 5)
- LIN9 (lin-9 DREAM MuvB core complex component)
- DYRK1A (dual specificity tyrosine phosphorylation regulated kinase 1A)
